LCLC97TM1 LUNG
Homo sapiens, Enrichr library Cancer Cell Line Encyclopedia

Set type: genes highly expressed in a cancer cell line relative to other lines
Resource: https://portals.broadinstitute.org/ccle/home

Genes (36):
MUC20 PRSS3P2 MAP3K9 RP1 IL20RB ACOXL ZNF718 CSF2 NKX2-1 IFNE WDR97 TMEM156 TNFRSF18 PRSS1 SPRR2C MIR9-1HG STK32A FLJ35816 LINC01512 CAPN8 MIR29C GUCY1B2 DDO DNAH2 VSIG1
LOC339894 ADAM8 TAS2R5 BLID CLDN6 TMPRSS11E CDC20B TAS2R4 MED13 SFTA3 PRPF40B
